Organism: Caenorhabditis elegans
Source: WormEnrichr library GO Biological Process GeneRIF Predicted zscore
Set type: genes predicted for the term from their co-expression with genes already linked to it

Genes (200):
klp-4, tom-1, rhgf-1, F28E10.1, kin-29, unc-80, fmil-1, lgc-39, glc-3, tyra-3, shl-1, jph-1, flp-9, dyn-1, Y54G2A.26, pde-4, egl-2, egl-21, cha-1, nep-26, ZC581.9, dgk-1, unc-2, sol-1, unc-1,
F28C1.3, unc-64, cest-19, nca-2, pef-1, aexr-3, tax-6, slo-2, nlp-14, gpcp-1, aat-5, kcnl-3, F20D6.8, jip-1, unc-41, ckr-1, nhr-88, exp-2, nhr-1, unc-79, unc-18, ilcr-1, gem-1, nep-11, gfrl-1,
unc-103, mef-2, F54G2.1, mig-39, olrn-1, abts-3, gar-1, syd-1, pdfr-1, aex-3, ccb-1, svh-5, gpa-7, mpz-1, rab-3, vhp-1, ZK265.7, slo-1, lev-10, ptp-1, exc-7, nrsn-1, gpb-1, unc-7, kvs-3,
unc-11, ckr-2, nrx-1, dgk-5, npr-16, egl-10, lim-9, cpna-5, rimb-1, C34F6.10, kin-1, Y43F8C.3, lec-3, K05F1.6, dkf-2, pitp-1, T13H5.1, egl-8, zfh-2, gar-2, spv-1, dmsr-1, daf-5, jnk-1, acy-2,
T12A7.2, mgl-2, H11E01.3, ida-1, rbf-1, kcnl-1, sbt-1, cdka-1, qui-1, seb-3, marc-5, C03H5.6, unc-58, ncx-4, rpy-1, dgk-3, dmsr-8, unc-9, dlk-1, T28D6.5, cab-1, trk-1, sad-1, lin-14, dop-5,
tag-180, saeg-1, mfsd-6, scd-2, gbb-2, cest-26, inx-1, clp-4, arcp-1, unc-43, pghm-1, VM106R.1, clip-1, npr-28, egl-19, F21D12.3, F32B5.7, lin-59, snt-4, ptl-1, daf-4, madd-4, srsy-2, hda-4, tmc-1,
F10E7.9, gpr-158, lgc-56, unc-49, bug-1, rgs-6, nep-21, unc-25, gbb-1, nlp-99, camt-1, unc-13, kcc-2, unc-53, unc-73, kin-2, unc-16, T28D6.4, Y73F8A.5, unc-104, pde-1, C29H12.6, mec-1, pde-3, dyc-1,
unc-10, H01G02.3, ncs-2, apt-9, hif-1, C26D10.6, frm-3, K02F2.5, ceh-18, clh-2, bam-2, nhr-6, unc-14, ZC443.4, sipa-1, DH11.5, tpa-1, ptp-3, pkc-1, unc-77, frm-8, unc-36, plc-1, H10E21.5, nssp-70

Set: small GTPase mediated signal transduction (GO:0007264)
